Organism: Rattus norvegicus
Source: Gene Ontology annotations
Aspect: biological process
Evidence codes: IEA electronic annotation; IEP expression pattern; ISO sequence orthology

Genes annotated directly (3):
- Adrb2 (adrenoceptor beta 2): involved in, IEP PMID:1664493
- Atp1a3 (ATPase Na+/K+ transporting subunit alpha 3): acts upstream of or within, ISO
- Gnao1 (G protein subunit alpha o1): involved in, IEA

Further genes annotated to more specific terms (68):
Adcy5, Adcy6, Aplp1, App, Bdnf, Ccn1, Col1a2, Comt, Crot, Dnm2, Dorip1, Drd1, Drd2, Drd3, Drd4, Drd5, Egr1, Fcsk, Flna, Gad1, Gk, Gna11, Gna12, Gna14, Gna15,
Gnai1, Gnal, Gnaq, Gnas, Gnb5, Gper1, Grk2, Gsk3b, Hcn3, Hdac2, Htr1a, Htr2a, Htr2b, Htr2c, Htr3a, Htr3b, Htr4, Htr6, Htr7, Htt, Id1, Il1rn, Klf16, Lrrk2, Mbd2,
Mir106a, Mir17, Ncstn, Nherf1, Nr1h4, Nr4a3, Nrg1, Oprm1, Ppargc1a, Prkd1, Ptger1, Rgs9, Rnls, Sin3a, Slc1a1, Slc6a4, Srd5a1, Tgm2

GO term: response to monoamine
Any process that results in a change in state or activity of a cell or an organism (in terms of movement, secretion, enzyme production, gene expression, etc.) as a result of a monoamine stimulus. A monoamine is any of a group of molecular messengers that contain one amino group that is connected to an aromatic ring by ethylene group (-CH2-CH2-). Monoamines are derived from the aromatic amino acids phenylalanine, tyrosine, histidine and tryptophan.
Identifier: GO:0071867
Synonyms: response to monoamine stimulus
Parent terms: is a response to nitrogen compound
Child terms with annotated genes: cellular response to monoamine stimulus (61); response to catecholamine (66); response to serotonin (7)
